# GMNC

Organism: Homo sapiens
Source: miEAA, NPInter mature

microRNAs (20):
- hsa-miR-34a-3p
- hsa-miR-30a-3p
- hsa-miR-30d-3p
- hsa-miR-4465
- hsa-miR-454-3p
- hsa-miR-4295
- hsa-miR-301b-3p
- hsa-miR-30c-1-3p
- hsa-miR-301a-3p
- hsa-miR-30b-3p
- hsa-miR-1297
- hsa-miR-26a-2-3p
- hsa-miR-130a-3p
- hsa-miR-449b-3p
- hsa-miR-449a
- hsa-miR-30e-3p
- hsa-miR-34c-3p
- hsa-miR-26b-3p
- hsa-miR-130b-3p
- hsa-miR-3666
